# PMC5606074-12957 2017 1244 MOESM2 ESM.xlsx-Down gene-Unnamed 0

Organism: Homo sapiens
Source: Enrichr library Rummagene signatures
Set type: gene sets mined from supplementary tables of open-access papers
Resource: https://rummagene.com/

Labelled down (245):
ATP6V0B, BCL2L1, FGF5, CARS1, CASP8, PPARGC1A, CYP24A1, FRK, THRAP3, ADA, MAP4K5, VEGFA, GCLM, PAPSS1, SH3GLB1, FMR1, PTGFR, TFAP2A, SP4, TLR4, GBP2, ICOS, TTPA, GALNT1, PDGFRA,
GBA1, HIF1A, RBP2, PSG4, EFNA1, ATG12, ITGA5, APH1A, CALCA, FZD3, CDKN2D, IFNAR1, ITGA6, ANGPT2, MIF, DST, SLC6A6, TPT1, FURIN, PAX2, VIM, ID1, FECH, CDKN1B, GATM,
HAND2, LTF, DAB2, CITED2, CALB2, AKAP4, IGFBP5, COXFA4, DAPK2, NEDD9, LOX, ABCA1, MCCC2, CISH, FBN1, RAB11A, FES, ELOVL5, SLC39A7, HYCC1, PPID, CAPZA1, CEACAM5, AKAP13, ADRB1,
PIM1, PSG9, NIT1, ATP8A1, RPS6KA6, HOXA1, GOSR1, DLX5, DUSP1, HOXB7, H2AX, RPS9, BACH1, ZNF451, BAK1, ETV6, NPY2R, ADAM12, UNG, AQP1, GRB10, EIF4G2, TNFRSF11B, PHLDA1, TPI1,
FKBP2, PTP4A1, EGR1, FSCN1, EIF2AK2, ACTR3, NCOA1, CFTR, THY1, HEY1, EBF3, PFKFB3, OVOL1, KLK10, CABLES1, SMAD1, SLITRK6, TFRC, EFEMP1, NPNT, VAPA, FA2H, TPT1P8, GNAI2, TNFSF13B,
PDX1, EGR2, CYP7A1, CFDP1, CEACAM7, NR4A2, TMOD1, PTEN, ARFIP2, FUBP1, CA3, STOM, NFYA, GLI3, RUNX2, PLA2G4A, CBX3, TOMM20, NR3C1, CD40, CALM1, ANGPTL4, SOCS3, TGFBR1, VCP,
IRS1, ACTB, SNAI2, CEACAM1, RARG, EPB41L4A, ARL4A, PRLR, CCN1, MC2R, PSG7, UBE2I, CDC14A, TP73, PPP2CA, BTG1, RAN, FABP3, NME1, HOXA5, SLC7A8, PSG3, OGT, FOXD1, BMP2,
FLI1, COL6A3, RARB, BDNF, SLC2A1, PSMB8, DUSP6, GDNF, MSN, PRRX1, PSG1, ENHO, SEL1L, MTAP, CCL5, FEN1, NFKBIA, PSG6, PSG8, AGRP, FTL, GLCE, ATF2, IL1B, GBP3,
ACTC1, PDE6D, ACTG1, LPIN2, REST, RBBP4, BAG2, GBP1, CEACAM6, ISL1, PTHLH, STMN1, FUT1, BCL2L2, ADD3, ZHX1, DPP4, TGFA, MYBL2, CAT, SMOC2, SERPINE1, GCLC, JCHAIN, HERPUD1,
NFE2L2, CCL7, MEOX2, FGF9, ODC1, PTH1R, CALCR, MYH9, FKBP4, ZFP36L1, MT2A, ITGA1, SST, CSF2, COL13A1, SNAI1, CNN2, EN2, HMGA2, MT1X

Study: PMC5606074
